Organism: Homo sapiens
Source: ChEA3 tissue library, ovary
Content: genes co-expressed with the factor in samples of this tissue

Co-expressed genes (300):
KMT2A, ARF1P2, USP34, MARF1, UTRN, ZBED6, HERC1, WDFY3, LYL1, PHF3, BLTP1, FILIP1L, VPS13D, ZNF236, MACF1, PFN1P2, LRP1, SYNE2, ITPR2, ALMS1, PIK3CG, AP000769.1, PRDX3P4, HERC2, NOTCH2NLA,
GAS7, RP11-17E4.1, KMT2C, BNC2, RP11-311B14.1, ATP9A, HELZ, MED13, ZBTB20, VPS13C, SEMA5A, TNS2, HIVEP1, FYCO1, ZNF805, IL16, RALGAPA1, DNHD1, USF3, BIRC6, FMNL3, PRR14L, EPG5, PSMD10P1, SNED1,
RORA, NIN, AFF1, DOCK4, MYO5A, ZZEF1, TRANK1, N4BP1, TNRC6B, FAM53B, ZNF890P, SETX, LDLRAD4, TBC1D2B, TNRC6A, BAZ2B, ZFHX3, BRWD1P3, ASH1L, TNXB, NKG7, CRYBG3, PCDH17, WDR81, METTL21EP,
OR52I1, SIGLEC1, OTULIN, GOLGA3, HDAC4, MAST4, IGIP, OBSCN, ZNF782, TRIP11, STAG1, UBR4, CHD6, DOCK11, KEL, KIF26B, MTRNR2L12, TULP4, ECM2, FKBP15, FAT4, KDR, MYO9B, DICER1, LAMA4,
CLOCK, AKAP13, RP11-474L11.5, KANSL1, PLXNC1, ZNF469, PSTPIP1, RREB1, RP11-1023L17.1, AHNAK, VPS13B, PDZRN3, ATP8A1, EMILIN2, TRRAP, RP11-124L9.6, RP4-728D4.3, RP4-635A23.3, THBD, H6PD, MLLT10, KIF5B, ESCO1, XRN1, FAM185BP,
ARHGEF7, ZNF264, STAB1, YBX1P7, CARINH, ELK4, DMXL2, ITGAL, RP11-674I16.1, RPL23AP17, CBL, ANKRD12, AGAP1, BRD10, ATG2A, SH3TC1, RP11-432F4.2, LRRC37A15P, MON2, PGAP3, SNX18, LDHAL6EP, CCDC13, FOXN3, CDC42BPA,
RP11-301M17.2, MEGF6, RNF144A, PPP1R21, OR13K1P, HNRNPMP1, UBR1, PIGFP2, DMXL1, PPP1R12A, SHPRH, CELF2, AP000347.2, TMOD2, SMPD3, PREX1, PBRM1, AKNA, SMARCA2, RP11-144C15.1, HECTD4, BICRAL, PLCE1, KRT26, SLCO2B1,
MEDAG, AKAP11, CPLANE1, RRBP1, EIF4E2P1, CHIC2, AC127070.1, RP11-379F4.1, TNFRSF1B, RPS27P16, NF1, ATRX, TGFBR2, NCKAP1L, CLCN5, SPEN, SRGAP2, RP11-330C7.3, SLC49A3, CEP350, TGIF2P1, DIS3L2, ADAD1P2, PLCL2, BCL2,
KLHL11, MYO5B, YBX1P3, COL15A1, TAS2R63P, BANF1P3, FOXK1, ZBTB14, SLC1A7, EPHB6, ERCC6L2, PRRC2C, ITGA4, CAMSAP2, NPIPB4, NDUFA3P2, AFDN, RP11-568G11.4, POU5F2, POLHP1, FZD4, ARHGEF11, DOP1A, NSD1, CHD2,
KDM3A, REV3L, BPTF, TPPP, SASH1, CCDC144BP, OR51A10P, LHFPL5, RAB11FIP1P1, RP11-475E11.2, UNC5B, WAS, GVINP1, CASP8AP2, MRC1, PDCD6IPP1, CADPS2, ZNF37A, AC002400.1, STK4, INPP5D, GOLGB1, IGKV1D-17, SVEP1, AKAP9,
DOCK2, BICD2, MYO9A, TNRC6C, KAT6A, SLC25A39P1, MYCBP2, ZNF292, ARVCF, SLC2A3P2, RP11-49K24.9, KIF21B, AIG1P1, OR8H1, CD93, RP11-484D2.3, PDGFD, USP17L23, RPS4XP13, ARAP1, ARHGEF12, ZC3H7B, SLFN5, LSM1P1, PLXNB2,
DGKH, PGAM1P3, INO80D, USP16, SLC9A9, NOTCH2, STAT5B, CSPG4P10, NIPBL, PTGDR, OR2A12, IRAG1, ANKHD1, ZDHHC17, FRAS1, XYLT1, C1QTNF5, CDH22, EP300, RBM26, PCNT, PCGF3, CUX1, SYF2P2, NCOR1

Transcription factor: ZNF407 (zinc finger protein 407)
